# glycolytic process (GO:0006096)

Organism: Caenorhabditis elegans
Source: WormEnrichr library GO Biological Process AutoRIF Predicted zscore
Set type: genes predicted for the term from their co-expression with genes already linked to it

Genes (199):
aat-5, abts-3, ace-2, acy-3, aex-3, atgp-1, atln-2, attf-4, bam-2, bug-1, C24A8.6, C34F6.10, camt-1, cccp-1, cdh-1, cfi-1, ckr-2, cla-1, cpna-5, crim-1, cst-2, daf-4, daf-5, dep-1, dgk-1,
dgk-3, DH11.5, dip-2, dlk-1, dmsr-1, dop-5, dys-1, egl-10, egl-19, egl-2, egl-8, exc-5, F07H5.5, F10E7.9, F21D12.3, F22B7.1, F26F12.3, F28C1.3, F32B5.7, F33G12.6, F46G10.2, F54C8.6, fbxl-1, fkh-7, fln-2,
fmil-1, frm-1, frm-3, frm-7, gap-1, gbb-1, gpa-7, gpcp-1, grk-2, hda-4, hif-1, hlh-30, ilcr-1, inx-1, ist-1, jac-1, jnk-1, jph-1, K02A6.3, K05F1.6, K09F5.6, kcc-2, klp-4, kpc-1, lad-2,
lev-10, lgc-50, lin-14, lin-2, lin-59, lpr-2, lrk-1, M02E1.1, madd-2, magi-1, marc-5, mca-3, mdt-15, mef-2, mgl-2, mgl-3, mig-38, mig-39, miz-1, mnk-1, mpz-1, mrp-1, nca-2, ncr-1, ncx-2,
nep-11, nep-26, nhl-3, nhr-1, nhr-4, nhr-40, nhr-88, nlg-1, nlr-1, nrx-1, nsy-1, olrn-1, par-1, pde-3, pde-4, pde-6, pef-1, pitp-1, plc-1, plx-1, plx-2, ptl-1, ptp-1, ptp-3, qui-1,
rbc-1, rbf-1, rei-2, rgs-6, rig-6, rpm-1, rskn-2, shn-1, sipa-1, sma-9, spc-1, spv-1, sup-37, syd-1, syg-1, T01D3.3, T13H5.1, T23F2.2, T28D6.4, tat-2, tax-6, ten-1, tmc-1, toca-1, toe-4,
tom-1, tpa-1, tps-1, trk-1, trp-2, tub-2, twk-2, ubc-8, unc-10, unc-103, unc-104, unc-13, unc-14, unc-16, unc-18, unc-2, unc-31, unc-32, unc-33, unc-36, unc-44, unc-49, unc-51, unc-53, unc-64,
unc-68, unc-7, unc-70, unc-73, unc-79, unc-80, unc-83, unc-9, unk-1, vhp-1, W06H8.6, wdfy-3, wdr-62, xbx-5, Y105C5A.15, Y39G10AR.11, Y41D4A.7, Y43F8C.3, Y64G10A.7, Y97E10AR.1, zag-1, zfh-2, zfp-1, zoo-1
